Gm4841
Mus musculus, miEAA, miRTarBase mature

microRNAs (14):
- mmu-miR-466i-5p
- mmu-miR-669m-5p
- mmu-miR-466l-5p
- mmu-miR-466k
- mmu-miR-466j
- mmu-miR-5129-5p
- mmu-miR-669n
- mmu-miR-466h-5p
- mmu-miR-592-5p
- mmu-miR-299a-3p
- mmu-miR-466n-5p
- mmu-miR-491-5p
- mmu-miR-466m-5p
- mmu-miR-466d-5p
